CSDE1 (Homo sapiens): relations recorded in curated interaction databases

CSDE1 interacts with AATF (BioGRID) [PMID 31363146]; ACE2 (BioGRID) [PMID 36057605]; ADRM1 (BioGRID) [PMID 35831314]; AGO1 (BioGRID) [PMID 29395067]; AGO2 (BioGRID) [PMID 29395067]; ALG13 (BioGRID) [PMID 29395067]; ARFGEF3 (BioGRID) [PMID 29395067]; ARHGAP24 (BioGRID) [PMID 36168627]; ARHGAP5 (BioGRID) [PMID 36354136]; ARHGEF39 (IntAct/BioGRID) [PMID 32203420]; ATP6V1B2 (BioGRID) [PMID 22863883]; ATXN2 (BioGRID) [PMID 29395067]; BAG2 (BioGRID) [PMID 33961781]; BAG3 (BioGRID) [PMID 35066290]; BICC1 (BioGRID) [PMID 29395067]; BICD2 (BioGRID) [PMID 28718761]; BMI1 (IntAct) [PMID 34316702]; BRCA1 (BioGRID) [PMID 26831064]; BRD4 (BioGRID) [PMID 31239290, 32416067]; BTF3 (BioGRID) [PMID 33644029]; C11orf68 (BioGRID) [PMID 21516116]; CAND1 (BioGRID) [PMID 35831314]; CAPRIN1 (BioGRID) [PMID 29395067]; CAPZA1 (BioGRID) [PMID 35831314]; CAPZB (BioGRID) [PMID 35271311, 35831314].
CSDE1 interacts with CARM1 (BioGRID) [PMID 35831314]; CCDC6 (BioGRID) [PMID 35831314]; CCNF (BioGRID) [PMID 36114006]; CCT8 (BioGRID) [PMID 35831314]; CELF1 (BioGRID) [PMID 29395067]; CFTR (IntAct) [PMID 36012204]; CLEC14A (BioGRID) [PMID 23979707]; CNDP2 (BioGRID) [PMID 35831314]; CNOT1 (BioGRID) [PMID 29395067]; CNPY3 (BioGRID) [PMID 36966971]; COPS5 (IntAct/BioGRID) [PMID 21145461]; CTIF (BioGRID) [PMID 29395067]; CTSZ (BioGRID) [PMID 35831314]; CUL1 (BioGRID) [PMID 22863883]; CUL2 (BioGRID) [PMID 35831314]; CUL3 (IntAct/BioGRID) [PMID 21145461, 35563538]; CYLD (BioGRID) [PMID 31067453]; DAZL (BioGRID) [PMID 29395067]; DDB1 (BioGRID) [PMID 35831314]; DDRGK1 (BioGRID) [PMID 32807901]; DDX3X (BioGRID) [PMID 29395067]; DDX6 (BioGRID) [PMID 29395067]; DHX15 (BioGRID) [PMID 35831314]; DHX57 (BioGRID) [PMID 29395067]; DHX9 (BioGRID) [PMID 35831314].
CSDE1 interacts with DISC1 (IntAct) [PMID 31413325]; DYNC1H1 (BioGRID) [PMID 35831314]; E2F4 (BIND) [PMID 11799066]; EFTUD2 (BioGRID) [PMID 28515276]; EIF4ENIF1 (BioGRID) [PMID 29395067]; ELAVL1 (BioGRID) [PMID 19322201]; ELOB (BioGRID) [PMID 35831314]; EP300 (BioGRID) [PMID 30110629, 33742100]; ERBB2 (IntAct/BioGRID) [PMID 31980649]; ESR1 (IntAct/BioGRID) [PMID 31527615]; ESR2 (BioGRID) [PMID 29509190]; FAM120A (BioGRID) [PMID 29395067]; FAM120C (BioGRID) [PMID 29395067]; FAM9B (IntAct/BioGRID) [PMID 25416956]; FASN (BioGRID) [PMID 35831314]; FBL (IntAct/BioGRID) [PMID 29568061, 34079125]; FMR1 (BioGRID) [PMID 29395067]; FUBP3 (BioGRID) [PMID 29395067]; FXR1 (BioGRID) [PMID 29395067]; FZR1 (BioGRID) [PMID 33306668]; G3BP1 (IntAct/BioGRID) [PMID 26777405, 29395067, 34901782]; G3BP2 (BioGRID) [PMID 29395067]; GANAB (BioGRID) [PMID 22863883]; GBF1 (BioGRID) [PMID 31519766]; GEMIN5 (BioGRID) [PMID 35831314].
CSDE1 interacts with GH1 (IntAct) [PMID 17353931]; GMPPB (BioGRID) [PMID 22863883]; GRAMD4 (BioGRID) [PMID 34841685]; GSK3B (BioGRID) [PMID 30711629]; GSPT1 (BioGRID) [PMID 35831314]; HDAC2 (BioGRID) [PMID 30737378]; HDLBP (BioGRID) [PMID 36244648]; HEATR5A (IntAct/BioGRID) [PMID 26496610]; HID1 (IntAct/BioGRID) [PMID 25416956, 32296183]; HLA-B (IntAct) [PMID 17353931]; HNF4A (BIND) [PMID 14988562]; HNRNPA1 (BioGRID) [PMID 34079125]; HNRNPA2B1 (BioGRID) [PMID 35271311]; HNRNPD (BioGRID/HPRD) [PMID 11051545, 35831314]; HNRNPF (BioGRID) [PMID 35831314]; HNRNPK (BioGRID) [PMID 35831314]; HNRNPL (BioGRID) [PMID 28611215]; HNRNPU (BioGRID) [PMID 35831314]; HOOK3 (BioGRID) [PMID 29395067]; HSPA1A (BioGRID) [PMID 32687490, 33961781]; HSPA1B (BioGRID) [PMID 32687490, 33961781]; HSPA5 (BioGRID) [PMID 35831314]; HSPA7 (BioGRID) [PMID 32687490, 33961781]; HSPA8 (IntAct/BioGRID) [PMID 28514442, 29568061, 32687490, 35831314]; HULC (BioGRID) [PMID 32572027].
CSDE1 interacts with HUWE1 (BioGRID) [PMID 25147182]; IGF2BP1 (BioGRID) [PMID 29395067]; IGF2BP2 (BioGRID) [PMID 29395067]; IMPDH2 (BioGRID) [PMID 35831314]; IPO5 (BioGRID) [PMID 35831314]; JUN (IntAct) [PMID 25609649]; JUP (BioGRID) [PMID 22863883]; KARS1 (BioGRID) [PMID 35831314]; KIF14 (BioGRID) [PMID 31586073]; KIF1B (BioGRID) [PMID 29395067]; KIF1C (IntAct/BioGRID) [PMID 29395067, 36931259]; KIF5B (BioGRID) [PMID 35831314]; KLC1 (BioGRID) [PMID 35831314]; LARP4 (BioGRID) [PMID 29395067]; LARP4B (BioGRID) [PMID 29395067]; LMBR1L (BioGRID) [PMID 31073040]; LOXL2 (BioGRID) [PMID 31409639]; LRRK2 (IntAct) [PMID 31046837]; LSM12 (BioGRID) [PMID 29395067]; LSM14B (BioGRID) [PMID 35271311]; MAFB (BioGRID) [PMID 31822558]; MAP4 (BioGRID) [PMID 35831314]; MAPT (IntAct) [PMID 35063084]; MAX (BIND) [PMID 12808131]; MCC (IntAct) [PMID 17353931].
CSDE1 interacts with MCRIP2 (BioGRID) [PMID 29395067]; METTL14 (BioGRID) [PMID 36597993]; MEX3B (BioGRID) [PMID 29395067]; MKRN2 (BioGRID) [PMID 29395067]; MKRN3 (BioGRID) [PMID 32460013]; MOB3C (BioGRID) [PMID 37536630]; MOV10 (BioGRID) [PMID 29395067]; MYC (BIND/BioGRID) [PMID 12808131, 29467282, 35013218]; MYCN (BioGRID) [PMID 35013218]; NAA40 (BioGRID) [PMID 33916271]; NAE1 (BioGRID) [PMID 35831314]; NBR1 (BioGRID) [PMID 33545068]; NCBP1 (BioGRID) [PMID 35831314]; NCK1 (IntAct) [PMID 17474147]; NDN (IntAct/BioGRID) [PMID 32529326]; NEIL3 (BioGRID) [PMID 35031058]; NR2C2 (BioGRID) [PMID 30463901]; NTRK1 (BioGRID) [PMID 25921289]; NUMA1 (BioGRID) [PMID 35831314]; NUP188 (BioGRID) [PMID 26344197]; OTUB1 (IntAct/BioGRID) [PMID 26752685, 35831314]; OTUD4 (BioGRID) [PMID 29395067]; P2RY6 (IntAct/BioGRID) [PMID 30833792]; PABPC1 (BioGRID/HPRD) [PMID 11051545, 35831314]; PABPC4L (IntAct/BioGRID) [PMID 26496610].
CSDE1 interacts with PABPC5 (BioGRID) [PMID 33961781]; PAIP1 (IntAct/BioGRID) [PMID 11051545, 35831314]; PAK2 (IntAct) [PMID 17353931]; PCSK7 (HPRD) [PMID 11051545]; PDE3A (BioGRID) [PMID 22863883]; PHB1 (BioGRID) [PMID 27025967]; PHLPP1 (BioGRID) [PMID 33397691]; PIK3R1 (IntAct) [PMID 17474147]; PLEKHA3 (IntAct/BioGRID) [PMID 26496610]; PLEKHA4 (BioGRID) [PMID 31091453]; PLOD2 (BioGRID) [PMID 22863883]; PML (BioGRID) [PMID 34795231]; PPIA (IntAct/BioGRID) [PMID 26496610]; PPP2R1A (BioGRID) [PMID 35831314]; PRKAB1 (IntAct) [PMID 17353931]; PRKD1 (IntAct/BioGRID) [PMID 31980649]; PRKN (BioGRID) [PMID 32929329, 35256949, 35509820, 35987950]; PRMT1 (BioGRID) [PMID 34728620]; PRRC2A (BioGRID) [PMID 29395067]; PRRC2B (BioGRID) [PMID 29395067]; PRRC2C (BioGRID) [PMID 29395067]; PSMB6 (BioGRID) [PMID 35831314]; PSMB7 (BioGRID) [PMID 35831314]; PSMD10 (BioGRID) [PMID 35831314]; PSMD11 (BioGRID) [PMID 35831314].
CSDE1 interacts with PSMD12 (BioGRID) [PMID 35831314]; PSMD13 (BioGRID) [PMID 35831314]; PSMD3 (BioGRID) [PMID 35831314]; PSMD6 (BioGRID) [PMID 35831314]; PSMG1 (IntAct) [PMID 35914814]; PTPN1 (BioGRID) [PMID 35831314]; PUM1 (BioGRID) [PMID 29395067]; RAD50 (BioGRID) [PMID 35831314]; RAF1 (IntAct/BioGRID) [PMID 36244648, 37045861]; RBM47 (BioGRID) [PMID 29395067]; RC3H1 (BioGRID) [PMID 29395067]; RECQL4 (BioGRID) [PMID 29229926]; RHBDD1 (BioGRID) [PMID 31177093]; RHBDF2 (BioGRID) [PMID 31177093]; RIN3 (IntAct/BioGRID) [PMID 32552912]; RIOK1 (BioGRID) [PMID 21081503]; RNF113A (BioGRID) [PMID 35819319]; RNF20 (BioGRID) [PMID 35831314]; RNF40 (BioGRID) [PMID 35831314]; RNF7 (BioGRID) [PMID 35831314]; RPS20 (BioGRID) [PMID 34079125, 35831314]; RYBP (IntAct) [PMID 34316702]; S100A2 (BioGRID) [PMID 35831314]; SAMD4A (IntAct/BioGRID) [PMID 28514442]; SEC24C (BioGRID) [PMID 22863883].
CSDE1 interacts with SECISBP2 (BioGRID) [PMID 29395067]; SENP3 (BioGRID) [PMID 26511642]; SERBP1 (BioGRID) [PMID 34079125]; SHTN1 (BioGRID) [PMID 35831314]; SIRT7 (BioGRID) [PMID 22586326]; SMG7 (BioGRID) [PMID 29395067]; SNIP1 (BioGRID) [PMID 35945219]; SNRNP70 (BioGRID) [PMID 29802200]; SNRPD2 (BioGRID) [PMID 35831314]; SNW1 (BioGRID) [PMID 34133714]; SRSF3 (BioGRID) [PMID 35831314]; SSRP1 (BioGRID) [PMID 22863883]; STAU1 (BioGRID) [PMID 36232890]; STIP1 (BioGRID) [PMID 33239621]; STRAP (IntAct/BioGRID) [PMID 26496610, 28514442, 29395067, 33961781, 35831314]; STT3A (IntAct/BioGRID/HPRD) [PMID 16169070]; SUPT5H (BioGRID) [PMID 22863883]; SYNCRIP (BioGRID/HPRD) [PMID 11051545, 29395067, 35831314]; TAF1 (BIND) [PMID 12808131]; TAFA3 (IntAct/BioGRID) [PMID 28514442, 33961781]; TAX1BP1 (BioGRID) [PMID 33545068]; TDRD3 (BioGRID) [PMID 29395067]; TGOLN2 (BioGRID) [PMID 35696571]; TIPARP (BioGRID) [PMID 35439318]; TNFRSF10D (IntAct) [PMID 17353931].
CSDE1 interacts with TNRC6B (BioGRID) [PMID 29395067]; TOMM70 (IntAct) [PMID 32353859, 32511329, 33060197]; TOP3B (BioGRID) [PMID 29395067]; TP53 (BioGRID) [PMID 32807901]; TRAF6 (IntAct) [PMID 17353931]; TRIM25 (BioGRID) [PMID 29117863]; TRIM28 (BioGRID) [PMID 35831314, 36354136]; TRIM33 (BioGRID) [PMID 36261009]; TRIM67 (BioGRID) [PMID 36215168]; TRMT1 (BioGRID) [PMID 22863883]; TSN (BioGRID) [PMID 35831314]; TSNAX (BioGRID) [PMID 35831314]; TTC4 (BioGRID) [PMID 35831314]; TUT4 (BioGRID) [PMID 29395067]; UBE2I (IntAct) [PMID 20936779]; UFL1 (BioGRID) [PMID 32807901]; UGP2 (BioGRID) [PMID 22863883]; UNK (BioGRID) [PMID 25737280]; UPF1 (BioGRID) [PMID 29395067]; USP10 (BioGRID) [PMID 29395067]; VASN (BioGRID) [PMID 22863883]; VIRMA (BioGRID) [PMID 29507755]; WARS1 (BioGRID) [PMID 35831314]; WBP4 (BioGRID) [PMID 34133714]; WNK1 (BioGRID) [PMID 20936779].
CSDE1 interacts with WWOX (BioGRID) [PMID 24550385]; WWP2 (BioGRID) [PMID 25071155]; XPO1 (BioGRID) [PMID 26673895]; XRCC5 (BioGRID) [PMID 22863883]; XRCC6 (BioGRID) [PMID 22863883]; YBX1 (IntAct/BioGRID) [PMID 25497084, 35271311, 35831314]; YTHDF1 (BioGRID) [PMID 29395067]; YTHDF2 (BioGRID) [PMID 29395067]; YTHDF3 (BioGRID) [PMID 29395067]; ZC3H7A (BioGRID) [PMID 30995489]; ZC3HAV1 (BioGRID) [PMID 29395067]; ZCCHC3 (BioGRID) [PMID 29395067]; ZNF598 (BioGRID) [PMID 29395067]; ZNFX1 (IntAct/BioGRID) [PMID 26496610, 29395067]; ZRANB1 (BioGRID) [PMID 35944360].
CSDE1 is in a complex with HNRNPD (IntAct/CORUM) [PMID 11051545, 14681455]; PABPC1 (IntAct/CORUM) [PMID 11051545, 14681455]; PAIP1 (IntAct/CORUM) [PMID 11051545, 14681455]; SYNCRIP (IntAct/CORUM) [PMID 11051545, 14681455].